GO term: melanosome membrane
Species: Macaca mulatta
Database: Gene Ontology annotations
Description: The lipid bilayer surrounding a melanosome.
Identifier: GO:0033162
Parent terms: is a pigment granule membrane; part of melanosome; part of chitosome
Aspect: cellular component
Evidence codes: IBA biological aspect of ancestor; IEA electronic annotation

Genes annotated directly (3):
- SLC45A2 (solute carrier family 45 member 2): is active in, IBA | located in, IEA
- OCA2 (OCA2 melanosomal transmembrane protein): is active in, IBA | located in, IEA
- GPR143 (G protein-coupled receptor 143): is active in, IBA | located in, IEA

Genes annotated directly: located in, IEA (17):
- RAB38 (RAB38, member RAS oncogene family)
- BACE2 (beta-secretase 2)
- TYRP1 (tyrosinase related protein 1)
- PMEL (premelanosome protein)
- CANX (calnexin)
- TPCN2 (two pore segment channel 2)
- ATG9A (autophagy related 9A)
- GPNMB (glycoprotein nmb)
- ATP7A (ATPase copper transporting alpha)
- DTNBP1 (dystrobrevin binding protein 1)
- DCT (dopachrome tautomerase)
- TYR (tyrosinase)
- CTNS (cystinosin, lysosomal cystine transporter)
- RAB7A (RAB7A, member RAS oncogene family)
- TH (tyrosine hydroxylase)
- ABCB6 (ATP binding cassette subfamily B member 6)
- MFSD12 (major facilitator superfamily domain containing 12)
